Organism: Mus musculus
Source: Gene Ontology annotations
Aspect: molecular function
Evidence codes: IEA electronic annotation; ISO sequence orthology

Genes annotated directly: enables, IEA; ISO (11):
Psma1, Psma2, Psma3, Psma4, Psma5, Psma6, Psma7, Psmb1, Psmb2, Psmb3, Psmb4

GO term: structural constituent of proteasome
The action of a molecule that contributes to the structural integrity of the proteasome.
Identifier: GO:0140756
Parent terms: is a structural molecule activity
